Organism: Caenorhabditis elegans
Source: Gene Ontology annotations
Aspect: cellular component
Evidence codes: IEA electronic annotation

Genes annotated directly (1):
- laat-1 (Lysosomal amino acid transporter 1): located in, IEA

Further genes annotated to more specific terms (78):
- vps-33.2 (Vacuolar protein sorting-associated protein 33B)
- Y37D8A.26 (LITAF domain-containing protein)
- bus-6 (Phosphatidylinositol-4,5-bisphosphate 4-phosphatase)
- flcn-1 (Folliculin;Folliculin DENN domain-containing protein;UDENN FLCN/SMCR8-type domain-containing protein)
- mfsd-8.3 (MFS domain-containing protein;Major facilitator superfamily (MFS) profile domain-containing protein)
- C49A1.10 (MARVEL domain-containing protein)
- hrg-4 (Heme transporter hrg-4)
- hpo-27 (Maestro heat-like repeat-containing protein family member 1 homolog)
- ZK1073.2 (uncharacterized protein)
- npp-18 (Nucleoporin SEH1)
- blos-9 (BLOC-1-related complex subunit 8 homolog)
- gba-2 (Putative glucosylceramidase 2)
- arl-8 (ADP-ribosylation factor-like protein 8B)
- cln-3.1 (Battenin)
- haf-4 (ABC-type antigen peptide transporter)
- adm-2 (Disintegrin and metalloproteinase domain-containing protein adm-2)
- mfsd-8.4 (MFS domain-containing protein)
- lmp-1 (LAMP family protein lmp-1)
- haf-9 (ABC-type antigen peptide transporter)
- latd-1 (Lysosomal-Associated Transmembrane Domain containing)
- srsx-34 (G-protein coupled receptors family 1 profile domain-containing protein;MFS domain-containing protein)
- npp-20 (Protein SEC13 homolog)
- vha-16 (V-type proton ATPase subunit)
- exl-1 (Chloride intracellular channel exl-1)
- slc-17.1 (Sialin)
- F16F9.1 (LITAF domain-containing protein)
- F36G3.3 (LITAF domain-containing protein)
- B0348.2 (LITAF domain-containing protein)
- mfsd-8.1 (Major facilitator superfamily (MFS) profile domain-containing protein)
- Y22D7AL.15 (LITAF domain-containing protein)
- pkhm-2 (PH domain-containing protein;RUN domain-containing protein)
- hrg-1 (Heme transporter hrg-1)
- vps-18 (Vacuolar protein sorting-associated protein 18 homolog)
- blos-8 (BLOC-1-related complex subunit 7)
- Y40H7A.11 (LITAF domain-containing protein)
- mfsd-8.5 (Major facilitator superfamily (MFS) profile domain-containing protein)
- vps-11 (Vacuolar protein sorting-associated protein 11 homolog)
- pipp-4P (Phosphatidylinositol-4,5-bisphosphate 4-phosphatase)
- sam-4 (BLOC-1-related complex subunit 5)
- cln-3.2 (Battenin)
- vha-13 (V-type proton ATPase catalytic subunit A)
- T28C12.2 (Major facilitator superfamily (MFS) profile domain-containing protein)
- nprl-3 (GATOR complex protein NPRL3)
- C05E11.3 (uncharacterized protein)
- Y37D8A.6 (LITAF domain-containing protein)
- vps-41 (Vacuolar protein sorting-associated protein 41 homolog)
- F52F10.2 (MFS domain-containing protein)
- F14D7.6 (MFS domain-containing protein;Major facilitator superfamily (MFS) profile domain-containing protein)
- gba-4 (Putative glucosylceramidase 4)
- T28C12.1 (Major facilitator superfamily (MFS) profile domain-containing protein)
- mfsd-8.2 (Major facilitator superfamily (MFS) profile domain-containing protein)
- imp-1 (IntraMembrane Protease (IMPAS) family)
- Y87G2A.19 (LITAF domain-containing protein)
- ctns-1 (Cystinosin homolog)
- vps-16 (Vacuolar protein sorting-associated protein 16 homolog)
- F11G11.5 (Membrane protein BRI3)
- hrg-5 (Heme transporter hrg-5)
- W01B6.3 (MFS domain-containing protein)
- C08E8.1 (LITAF domain-containing protein)
- B0348.1 (LITAF domain-containing protein)
- Y41C4A.11 (LITAF domain-containing protein)
- gba-1 (Putative glucosylceramidase 1)
- rab-7 (Ras-related protein Rab-7a)
- Y37D8A.8 (LITAF domain-containing protein)
- Y87G2A.18 (LITAF domain-containing protein)
- C30F12.3 (Conserved plasma membrane protein)
- gba-3 (Putative glucosylceramidase 3)
- F58G11.4 (MFS domain-containing protein)
- hrg-6 (Heme transporter hrg-6)
- F21F3.6 (DUF4149 domain-containing protein)
- vps-39 (CNH domain-containing protein;Vacuolar protein sorting-associated protein 39 homolog)
- F13H10.3 (Amino acid transporter transmembrane domain-containing protein;Sodium-coupled neutral amino acid transporter 9 homolog)
- lmp-2 (Lysosome-associated membrane glycoprotein 5)
- C25E10.4 (MFS domain-containing protein)
- C25E10.5 (MFS domain-containing protein)
- W03C9.6 (MFS domain-containing protein)
- arc-1 (E3 ubiquitin-protein ligase arc-1)
- R12C12.6 (TMEM9 protein;Transmembrane protein 9)

GO term: lytic vacuole membrane
The lipid bilayer surrounding a lytic vacuole and separating its contents from the cytoplasm of the cell.
Identifier: GO:0098852
Parent terms: is a vacuolar membrane; part of lytic vacuole
Child terms with annotated genes: lysosomal membrane (79)
